Organism: Xenopus tropicalis
Source: Gene Ontology annotations
Aspect: molecular function
Evidence codes: IBA biological aspect of ancestor; IEA electronic annotation

Genes annotated directly (1):
- f2r: enables, IEA; IBA

Genes annotated directly: enables, IEA (5):
LOC100492943, f2rl3, LOC100490589, f2rl2, f2rl1

GO term: thrombin-activated receptor activity
A G protein-coupled receptor activity that is activated by cleavage by thrombin, which exposes a tethered ligand corresponding to the new N-terminus, which binds to the receptor and activates it.
Identifier: GO:0015057
Synonyms: thrombin receptor activity; thrombin receptor activity, G-protein coupled
Parent terms: is a proteinase-activated receptor activity
